# MP_ABNORMAL_T_HELPER_2_PHYSIOLOGY

Organism: Mus musculus
Source: MSigDB 2026.2.Mm, Mammalian Phenotype Ontology

abnormal function of the type of T-helper cell whose cytokine production promotes defense against extracellular parasites and humoral immune responses typical of allergy

Members (60):
Il4, Retnla, Tslp, Cd276, Btn2a2, Samsn1, Icosl, C3ar1, Chi3l1, Tnfrsf4, Cbx5, Stat4, Rad50, Pirb, Fas, Nme2, Il13ra1, Cd81, Pik3cg, Atf3, Il1rl1, Cd44, Nfatc2ip, Lat, Il21r,
Stat6, Slamf6, Rhog, Il13, Ndfip1, Pcgf2, Nfatc1, Ifngr2, Ccrl2, Stat1, Nlrp10, Tnfrsf21, Suv39h1, Nfatc2, Icos, Pawr, Prkcq, Il6, Cebpb, Rgs16, Trim27, Cxcr2, Pou2af1, Cd28, Tlr4,
Bcl6, Ecm1, Exph5, Cd40lg, Il4ra, Dennd1b, Jund, Gadd45b, Il33, Gpr84

Exact source: MP:0005466
